GO Biological Process 2018
Organism: Caenorhabditis elegans
Source: WormEnrichr
Each entry lists genes annotated to a Gene Ontology biological process.

regulation of cilium assembly (GO:1902017): grdn-1, daf-19, ttx-1, rab-28, nubp-1, F26F2.7
protein neddylation (GO:0045116): rbx-2, ned-8, rfl-1, dcn-1, ubc-12, ula-1, rbx-1
actomyosin contractile ring assembly (GO:0000915): ani-1, ani-2, rho-1, ani-3, rtkn-1
dense core granule maturation (GO:1990502): rund-1, cccp-1, unc-108, ric-19, tbc-8
regulation of protein transport (GO:0051223): cdk-5, tom-1, lgl-1, rme-6, rom-4, vps-34, rom-3
negative regulation of axon extension involved in axon guidance (GO:0048843): rpm-1, mab-20, slt-1, clec-38, unc-40, smp-2, smp-1
regulation of presynapse assembly (GO:1905606): mak-2, gon-1, unc-104, rpm-1, cebp-1, vps-35, syd-2
proteasome assembly (GO:0043248): rpn-9, psmd-9, Y57E12AL.6, rpn-6.1, rpn-6.2, rpn-13, rpn-10
sensory neuron axon guidance (GO:0097374): plx-1, unc-6, slt-1, clec-38, unc-40, sax-3
calcium ion import (GO:0070509): emre-1, cca-1, sca-1, unc-2, mcu-1, egl-19
stress-activated MAPK cascade (GO:0051403): jnk-1, nsy-1, max-2, sek-1, pmk-1, kgb-1, mig-2, kgb-2
iron ion homeostasis (GO:0055072): ftn-1, iscu-1, aco-1, smf-3, smf-2, smf-1, abtm-1, frh-1
ncRNA metabolic process (GO:0034660): smg-5, smg-2, prg-1, pqn-68, henn-1, parn-1
protein localization to chromosome (GO:0034502): mys-1, hcp-3, hcp-4, oma-2, oma-1, smo-1, fem-3
sphingomyelin biosynthetic process (GO:0006686): F53B1.2, sms-3, sms-2, sms-1, sms-5
superoxide metabolic process (GO:0006801): Y52B11A.3, sod-1, sod-2, sod-3, sod-4, sod-5
removal of superoxide radicals (GO:0019430): sod-1, sod-2, sod-3, sod-4, sod-5
chondroitin sulfate biosynthetic process (GO:0030206): sqv-3, chst-1, sqv-7, sqv-6, sqv-8
neuromuscular junction development (GO:0007528): ccb-1, unc-13, moc-1, ccb-2, lin-46, dyb-1, stn-1, hlb-1
negative regulation of ion transmembrane transporter activity (GO:0032413): Y92H12A.2, hecw-1, inx-19, stn-1, pde-2, nsy-4, egl-4
receptor clustering (GO:0043113): dlg-1, let-413, unc-104, F23C8.13, mics-1, Y57G11C.22, syd-2
positive regulation of ATP-dependent microtubule motor activity, plus-end-directed (GO:2000582): dlc-5, dyci-1, dlc-4, dlc-3, dlc-2, dlc-1, syd-2
regulation of RNA splicing (GO:0043484): uaf-1, sym-2, jun-1, kgb-1, sig-7
negative regulation of phagocytosis, engulfment (GO:0060101): swan-1, pdr-1, tat-1, abl-1, mtm-3, mtm-1, srgp-1
positive regulation of TOR signaling (GO:0032008): ragc-1, lmtr-2, raga-1, rheb-1, npp-18, npp-20
hydrogen peroxide catabolic process (GO:0042744): ctl-2, ctl-1, ctl-3, prdx-6, prdx-2
protein import into mitochondrial inner membrane (GO:0045039): C47G2.3, tin-9.1, romo-1, Y94A7B.11, tin-13, tin-10, R04F11.5
regulation of neuron apoptotic process (GO:0043523): tra-1, ced-3, csp-1, csp-3, tor-2
regulation of protein localization to cell surface (GO:2000008): ubc-13, wdr-20, uev-1, kpc-1, wdr-48, C30B5.2
ER-associated misfolded protein catabolic process (GO:0071712): uggt-2, uggt-1, cdc-48.1, ufd-1, cdc-48.2, npl-4.2, rnf-5
positive regulation of actin filament polymerization (GO:0030838): B0280.2, C31C9.6, wsp-1, Y71H2AM.12, unc-73, mig-2, unc-60, wip-1
male genitalia morphogenesis (GO:0048808): plx-1, pdi-3, eff-1, sin-3, mab-20, unc-73, smp-2, smp-1
negative regulation of actin filament polymerization (GO:0030837): unc-78, pfn-1, vab-19, pfn-2, pfn-3, twf-2
energy coupled proton transmembrane transport, against electrochemical gradient (GO:0015988): catp-1, catp-3, catp-2, nduf-7, vha-12, eat-6, catp-4
regulation of protein secretion (GO:0050708): tom-1, lgl-1, emb-9, rom-4, aex-4, vps-34, rom-3
protein exit from endoplasmic reticulum (GO:0032527): calf-1, cdc-48.1, cdc-48.2, der-2, sel-11
cysteine biosynthetic process from serine (GO:0006535): cbs-1, cbs-2, cysl-3, cysl-4, cysl-1, cysl-2
SRP-dependent cotranslational protein targeting to membrane, translocation (GO:0006616): sec-61.B, ZK512.4, F37F2.2, srpa-72, tram-1, sec-61.A
regulation of protein deneddylation (GO:0060625): F22B8.7, sao-1, cdr-2, T26E3.6, cand-1, mnk-1, elks-1
regulation of double-strand break repair via homologous recombination (GO:0010569): rcq-5, wapl-1, rtel-1, figl-1, him-6
